Set: TG(20:2n6/14:0/22:6(4Z,7Z,10Z,13Z,16Z,19Z))
Species: Homo sapiens
Database: Harmonizome dataset HMDB Metabolites of Enzymes
Link: http://www.hmdb.ca/metabolites/HMDB53275
Set type: metabolite
Association: protein-metabolite associations by manual literature curation
Measurement: association by literature curation

Genes (34):
- APOC3 (apolipoprotein C3)
- CES1 (carboxylesterase 1)
- CPT1B (carnitine palmitoyltransferase 1B)
- MOGAT2 (monoacylglycerol O-acyltransferase 2)
- APOE (apolipoprotein E)
- CETP (cholesteryl ester transfer protein)
- APOB (apolipoprotein B)
- LIPF (lipase F, gastric type)
- PLB1 (phospholipase B1)
- MGLL (monoglyceride lipase)
- LIPA (lipase A, lysosomal acid type)
- LPL (lipoprotein lipase)
- PNLIPRP2 (pancreatic lipase related protein 2 (gene/pseudogene))
- MOGAT3 (monoacylglycerol O-acyltransferase 3)
- PNPLA3 (patatin like domain 3, 1-acylglycerol-3-phosphate O-acyltransferase)
- APOA1 (apolipoprotein A1)
- CPT2 (carnitine palmitoyltransferase 2)
- SLC27A1 (solute carrier family 27 member 1)
- PNLIP (pancreatic lipase)
- P4HB (prolyl 4-hydroxylase subunit beta)
- CEL (carboxyl ester lipase)
- PNLIPRP1 (pancreatic lipase related protein 1)
- DGAT1 (diacylglycerol O-acyltransferase 1)
- MOGAT1 (monoacylglycerol O-acyltransferase 1)
- CPT1A (carnitine palmitoyltransferase 1A)
- APOA5 (apolipoprotein A5)
- LIPG (lipase G, endothelial type)
- PNPLA4 (patatin like domain 4, phospholipase and triacylglycerol lipase)
- LIPE (lipase E, hormone sensitive type)
- LIPC (lipase C, hepatic type)
- CD36 (CD36 molecule (CD36 blood group))
- APOA4 (apolipoprotein A4)
- MTTP (microsomal triglyceride transfer protein)
- DGAT2 (diacylglycerol O-acyltransferase 2)
